# GCAGCCA

Organism: Mus musculus
Source: miEAA, miRBase Seed family mature

microRNAs (1):
- mmu-miR-6954-3p
